SIM1 (SIM bHLH transcription factor 1)
Homo sapiens, DoRothEA, low-confidence levels D and E

Confidence scale: A (highest, curated) to E (lowest, predicted from motifs or co-expression)

Confidence E, positive mode of regulation (112):
SLC25A31 ADAM2 CYLC1 C14orf39 KRTAP4-7 SLITRK1 CLEC2A CFHR5 PSG5 PADI3 MYOD1 CRH KRTAP1-5 KRT35 TEX55 SERPINA4 ALPK2 STYXL2 HOXA11 HOXC11 DDI1 LCE3D RPS4Y1 RPTN SPZ1
KRT31 GSTA3 KRT38 UNCX PNLIPRP3 SMR3B DCD DEFB123 SEMG1 UGT3A1 ADAM30 SIX6 SERPINA7 C1orf94 SAA2-SAA4 CLDN8 FAM25A SLC17A6 ATP6V0A4 KRTAP4-12 KRTAP4-9 BPIFA1 ZIC4 PGLYRP3 CSN1S1
BARHL2 IQCF3 OTOP2 CASR SERPINB12 KRT75 SPATA31D1 MYBPC1 HOXA13 NEB KLHL40 CLC PSG4 UGT2B10 SLC22A6 PDHA2 GARIN5B SPPL2C KRTAP8-1 FEZF2 PTH RPL10L CPN1 ZIC3 AGXT2
DHRS7C ASB10 DLK1 TKTL2 CTXN3 HOXB13 IRX5 KRT33A BPIFA3 ADGB KRTAP1-1 PAX2 TNNC2 AMY1B OTOS ADAD1 KRT33B CSN3 ADGRG2 HOXC10 BANF2 HOXC13 TMIGD1 C8orf34 PITX2
SPMIP9 KRTAP9-3 CCER1 SPACA4 CST9L OTOP3 VGLL2 HOXD13 PPP1R2C ANKRD30A KRTAP9-4 SEMG2
